# PIP2(18:1(11Z)/20:4(5Z,8Z,11Z,14Z))

Organism: Homo sapiens
Source: Harmonizome dataset HMDB Metabolites of Enzymes
Set type: metabolite
Association: protein-metabolite associations by manual literature curation
Measurement: association by literature curation

Genes (80):
- PLCXD3 (phosphatidylinositol specific phospholipase C X domain containing 3)
- ATP8A1 (ATPase phospholipid transporting 8A1)
- ATP8B2 (ATPase phospholipid transporting 8B2)
- TPTE2 (transmembrane phosphoinositide 3-phosphatase and tensin homolog 2)
- PIK3CG (phosphatidylinositol-4,5-bisphosphate 3-kinase catalytic subunit gamma)
- ATP8B3 (ATPase phospholipid transporting 8B3)
- PLCD3 (phospholipase C delta 3)
- ATP8B1 (ATPase phospholipid transporting 8B1)
- ACAP1 (ArfGAP with coiled-coil, ankyrin repeat and PH domains 1)
- PIGG (phosphatidylinositol glycan anchor biosynthesis class G (EMM blood group))
- INPP5D (inositol polyphosphate-5-phosphatase D)
- PLCXD2 (phosphatidylinositol specific phospholipase C X domain containing 2)
- PLSCR2 (phospholipid scramblase 2)
- PLCH2 (phospholipase C eta 2)
- PITPNM3 (PITPNM family member 3)
- PIGC (phosphatidylinositol glycan anchor biosynthesis class C)
- PLSCR3 (phospholipid scramblase 3)
- PIGM (phosphatidylinositol glycan anchor biosynthesis class M)
- PLEKHA8 (pleckstrin homology domain containing A8)
- ATP10A (ATPase phospholipid transporting 10A (putative))
- PLCH1 (phospholipase C eta 1)
- PTEN (phosphatase and tensin homolog)
- PIK3CA (phosphatidylinositol-4,5-bisphosphate 3-kinase catalytic subunit alpha)
- PLCG2 (phospholipase C gamma 2)
- ATP9A (ATPase phospholipid transporting 9A)
- PITPNA (phosphatidylinositol transfer protein alpha)
- PIGU (phosphatidylinositol glycan anchor biosynthesis class U)
- ATP8A2 (ATPase phospholipid transporting 8A2)
- PLCD4 (phospholipase C delta 4)
- PLCB2 (phospholipase C beta 2)
- PIGN (phosphatidylinositol glycan anchor biosynthesis class N)
- ATP10B (ATPase phospholipid transporting 10B (putative))
- ATP11B (ATPase phospholipid transporting 11B (putative))
- PLCB1 (phospholipase C beta 1)
- PIK3C3 (phosphatidylinositol 3-kinase catalytic subunit type 3)
- INPPL1 (inositol polyphosphate phosphatase like 1)
- PIGO (phosphatidylinositol glycan anchor biosynthesis class O)
- PIGL (phosphatidylinositol glycan anchor biosynthesis class L)
- PIK3CD (phosphatidylinositol-4,5-bisphosphate 3-kinase catalytic subunit delta)
- PIGF (phosphatidylinositol glycan anchor biosynthesis class F)
- PLCE1 (phospholipase C epsilon 1)
- PLSCR5 (phospholipid scramblase family member 5)
- PITPNM1 (phosphatidylinositol transfer protein membrane associated 1)
- PITPNC1 (phosphatidylinositol transfer protein cytoplasmic 1)
- PLSCR1 (phospholipid scramblase 1)
- PIGW (phosphatidylinositol glycan anchor biosynthesis class W)
- PIGH (phosphatidylinositol glycan anchor biosynthesis class H)
- PIK3CB (phosphatidylinositol-4,5-bisphosphate 3-kinase catalytic subunit beta)
- PIP4P1 (phosphatidylinositol-4,5-bisphosphate 4-phosphatase 1)
- PIGX (phosphatidylinositol glycan anchor biosynthesis class X)
- PLCB4 (phospholipase C beta 4)
- ATP8B4 (ATPase phospholipid transporting 8B4 (putative))
- ATP10D (ATPase phospholipid transporting 10D (putative))
- PIGZ (phosphatidylinositol glycan anchor biosynthesis class Z (Gwada blood group))
- PLTP (phospholipid transfer protein)
- PLCXD1 (phosphatidylinositol specific phospholipase C X domain containing 1)
- PIP4P2 (phosphatidylinositol-4,5-bisphosphate 4-phosphatase 2)
- ATP11C (ATPase phospholipid transporting 11C (ATP11C blood group))
- PLA1A (phospholipase A1 member A)
- PIGB (phosphatidylinositol glycan anchor biosynthesis class B)
- PLCG1 (phospholipase C gamma 1)
- PLCZ1 (phospholipase C zeta 1)
- ASAP1 (ArfGAP with SH3 domain, ankyrin repeat and PH domain 1)
- PTDSS1 (phosphatidylserine synthase 1)
- ATP11A (ATPase phospholipid transporting 11A)
- PLSCR4 (phospholipid scramblase 4)
- PIGS (phosphatidylinositol glycan anchor biosynthesis class S)
- PIGQ (phosphatidylinositol glycan anchor biosynthesis class Q)
- PLCB3 (phospholipase C beta 3)
- PITPNM2 (phosphatidylinositol transfer protein membrane associated 2)
- PTDSS2 (phosphatidylserine synthase 2)
- PIGA (phosphatidylinositol glycan anchor biosynthesis class A)
- PIGV (phosphatidylinositol glycan anchor biosynthesis class V)
- PLCD1 (phospholipase C delta 1)
- PREX1 (phosphatidylinositol-3,4,5-trisphosphate dependent Rac exchange factor 1)
- PIGT (phosphatidylinositol glycan anchor biosynthesis class T)
- PIGY (phosphatidylinositol glycan anchor biosynthesis class Y)
- PITPNB (phosphatidylinositol transfer protein beta)
- CAVIN2 (caveolae associated protein 2)
- PISD (phosphatidylserine decarboxylase)

Link: http://www.hmdb.ca/metabolites/HMDB10083
